# mitochondrial tRNA wobble position uridine thiolation

Organism: Caenorhabditis elegans
Source: Gene Ontology annotations
Aspect: biological process
Evidence codes: IBA biological aspect of ancestor

The process in which a uridine residue at position 34 in the anticodon of a mitochondrial tRNA is post-transcriptionally thiolated at the C2 position. This process involves transfer of a sulfur from L-cysteine to position C2 by several steps.

Genes annotated directly (1):
- mttu-1 (putative mitochondrial tRNA-specific 2-thiouridylase 1): involved in, IBA

Identifier: GO:1990799
Parent terms: is a tRNA wobble position uridine thiolation; is a mitochondrial tRNA wobble uridine modification; is a mitochondrial tRNA thio-modification
